Transcription factor: ZNF610 (zinc finger protein 610)
Species: Homo sapiens
Database: ChEA3 tissue library, lung
Content: genes co-expressed with the factor in samples of this tissue

Co-expressed genes (300):
ZNF880, ZNF681, INSYN1, FTLP10, ZNF468, ZNF677, CEP250, ZNF583, ZNF135, ZNF554, ZNF616, DSTYK, USHBP1, CCDC158, C12orf43, AL354828.1, P2RX6, ZNF28, ZNF528, AC010886.2, MISO1, AC016691.2, DPH1, ZNF544, MTCO1P11,
THOC5, AC136289.1, ZNF737, ZBTB8A, SLC4A5, GOLGA6L22, IL40, CTB-1048E9.7, TSPAN5, CCDC38, ZNF717, RP11-7G12.1, ZNF721, RPS3AP40, MAK, ZNF844, RP11-713H12.1, ADGRG4, ZNF702P, PNPLA1, HVCN1, ZNF43, ZNF714, RP11-454F8.2, DNAJC5G,
AC009961.2, UPF3AP3, ZNF599, RPL37P6, ZSCAN22, DRAXIN, TEX13C, ZNF790, AC004953.1, SPATA21, DIP2A, ZNF684, RP11-555K12.1, ZNF525, C8orf74, RP11-345K20.2, MYH3, RPAIN, CALN1, CTD-2245F17.3, KRTAP9-6, NPM1P27, TIAM2, ZNF772, ZIK1,
SPESP1, LRRC57, GATB, EXOC5, FTLP3, GYG2, TEX15, KLHL35, ACBD7, ZNF606, FMC1, AIM2, ZNG1F, RDH13, VMAC, ZNF674, DNAJC7, GTF2IP11, RP11-231P20.2, WDR17, CPT1C, ATP1A2, ZDHHC24, ABHD1, RP11-7D5.2,
IGHVII-20-3, ZNF560, ZNF329, PTGR2, RTN3P1, FAM153CP, TMEM134, ZNF200, FAR2P3, RP11-339B9.1, ZNF99, ZNF614, SLC36A3, SHISAL2A, ZNF257, GNAI3, OLAH, CHRNA7, ZNF738, MED15P9, NPAT, RHOBTB3, ZNF439, SLC4A8, ZNF234,
ZNF426, ZNF20, PLEKHD1, AC013474.4, DHODH, LIAS, LBHD1, PNPT1, IZUMO1, SLC51A, RFX4, ZNF225, ZNF8, ZNF350, PPA2, PAAF1, RP11-390M11.1, TTPAL, FHIT, SMIM11B, SLC25A53, ZNF724, HCAR1, AMD1P4, RPL23AP21,
AGBL4, KLHL26, GNPTG, CHEK2, SETD4, ZNF432, LYRM2, ZNF841, ZNF250, B3GNT4, AC073065.3, ZNF813, ZNF85, CA6, RPL21P126, CCDC62, MRPS17P1, CRX, RP11-515E23.1, TRIM61, WHAMM, CARF, PTCHD4, AC007969.5, NARF,
CMB9-22P13.1, ZNF676, ZNF876P, MRPS33, ZNF716, ARL16, ZNF626, ZNF418, CTC-451P13.1, CT45A8, ANOS2P, GEMIN6, FTH1P4, KCNA7, LRRD1, HACE1, PCDHGA6, ZNF542P, HSP90AB7P, ZNF347, ZNF506, RP11-648O15.1, TPT1P6, ZNF814, GALR1,
SLC52A1, WNT9B, PRR13P5, TESMIN, ZNF283, ZNF490, FADS6, ZNF850, ZNF667, STOML1, BLOC1S3, PXYLP1, DPH6, ZNF543, ASPSCR1, RP11-203F10.6, ZNF611, ZNF396, RNF157, LRRN4CL, ZKSCAN1, CT45A9, KIF6, IZUMO2, ZNF585B,
PRDM5, COPS6, GRK4, DDX50P1, TDRD9, RNASEK-C17orf49, HAUS3, LYRM4, CLCN2, FOXL2NB, ZNF555, IRAK1BP1, CTC-539A10.7, SEPTIN12, ZNF93, LIX1, SCNM1, RPL7P41, ZNF221, ZNF793, DENND5B, CCDC150, ZNF563, ZNF253, ZNF595,
TRUB2, DBT, PSMG4, LEP, FDXACB1, CELP, DNAAF6, PAPOLG, ZNF264, RP11-492M23.2, AIRE, DNAJC16, SCAI, ZNF630, SPATS2, PGA3, PCNX4, SREK1IP1, FCRL1, ZNF417, ZNF730, DNAJC18, BNIP3P24, USP9YP3, FAM161A,
RPL21P66, VASH2, SLX4IP, PANK1, ELFN1, RFTN2, ZNF771, ZNF430, SSTR2, ABRAXAS1, BNIP3P22, CEP19, SPACA9, NUFIP1P1, ZNF585A, SRSF12, EIF1AX, WNK3, CTC-454I21.3, EGFL8, SPRYD4, C20orf144, OR7E13P, ZNF431, ZKSCAN3
